Organism: Homo sapiens
Source: miEAA, miRPathDB Reactome mature

microRNAs (12):
hsa-miR-130a-3p hsa-miR-130b-3p hsa-miR-301a-3p hsa-miR-301b-3p hsa-miR-365a-3p hsa-miR-3666 hsa-miR-4295 hsa-miR-454-3p hsa-miR-488-3p hsa-miR-653-5p hsa-miR-6716-5p hsa-miR-6730-5p

microRNA set: Glycogen storage diseases
